lower respiratory tract disease
Homo sapiens, Harmonizome dataset GWASdb SNP-Disease Associations

A respiratory system disease which involves the lower respiratory tract. (Human Disease Ontology, DOID_0050161)

Link: http://jjwanglab.org/gwasdb/gwasdb2/gwasdb2/go_trait/DOID:0050161
Set type: disease
Association: gene-disease associations by manual GWAS curation
Measurement: genetic association by data aggregation from genome-wide association and other genetic association studies

Genes (2204):
IL33R, IL23R, HLA-DQA1, RPL22L1, GSTCD, LPP, AGER, LNPEP, IPO8, THSD4, GPX2, IL18RAP, NOTCH4, FAM13A, PROC, IL18R1, SLC9A4, INTS12, HTR4, GPATCH4, ATG16L1, TNPO3, MFAP2, SMC1B, SMG7,
SNAPC4, RARB, BLTP1, LRMDA, TERT, SCGB1A1, TSBP1, ARHGEF38, KCTD10, MUC5B, MED4, CDC123, GOLGB1, DNER, TNS1, GNB1L, ENTPD3, NOD2, ADGRG6, CSMD1, ZPBP2, GSDMB, CARINH, PTCH1, IKZF3,
SLC9A2, ADAM19, CFDP1, CCDC38, PBX2, CRP, ATXN2, GEN1, NDUFA13, PEX6, ZSCAN31, SLF2, IL1R1, FAM20A, DSP, PPT2, TOLLIP, WWOX, CTNND2, SH2B3, RBFOX1, RBM39, ABI3BP, CDKAL1, MRPS17,
GPR65, CRHR1, ASTN2, IL36R, MAPK10, ITGA1, TGM5, ADARB2, CTNNA3, AKAP13, ODF2L, KIAA1328, ARMC2, EEF1D, JAKMIP3, RORA, LRP1, NMRAL1, ATP2C2, PCDH15, SNRPN, NKX2-3, LOC153910, ETS1, NDUFV3,
MECOM, CDK2, VPS53, DEUP1, PTPRD, MMP15, GPR161, ZBTB20, TUSC3, INTS9, TAGAP, CDYL, CNTLN, PLA2G4C, TMEM128, ASB1, PYGM, ERCC3, RAB23, DAAM2, MSH5, BTNL2, CHRNA3, BBS2, NID2,
CDH23, PRKCE, CERS5, GATAD2A, SORCS2, RAB5B, IVD, CASC15, MICB, CREB5, SPRED2, SHISA9, TMEM156, HLA-C, ORMDL3, MAPT, CMAHP, CHI3L1, KYAT3, CLRN2, HSD17B12, NTM, MBNL1, IL6R, LRRC4C,
FOXN3, GNG4, FKBP14, MOG, PPP1R14C, PADI3, ARHGEF17, RABEP1, C1orf115, CARD8, CRB1, LACC1, ATP11A, GALNT16, CDH13, PUS10, FOXP1, CHL1, BNC2, ZKSCAN1, SVEP1, SLC30A8, PDE1C, LY6G6D, BRCA1,
GSDMA, RAB5C, RAB38, LRRC34, KCNIP4, CEP43, TAF7, MST1, SMAD3, ARHGAP31, ATXN7L1, UACA, SGCZ, CHD7, TMEM254, DPP9, SLC24A3, USP13, UROS, PREP, PDE11A, FBXO38, LOC284294, ARHGEF19, MCTP1,
RNF150, PLXNA4, SOX5, SLC39A12, COL1A2, CTSH, LRRTM4, STAT3, DCTN5, PITPNC1, ADARB1, IL33, PGBD1, CACNA1I, NUBP2, FKBP5, TTC21A, POC1B, PTPN1, PRKCH, HPSE2, AKAP6, RNF32, ANGPT1, TRIM71,
LOC100506354, PIGF, OXR1, ENTPD1, SPRYD4, PACSIN2, SLC6A17, RHBDD1, ANK1, SNTG1, ONECUT1, DDX39B, PDE9A, NTNG1, LRRC9, DDR1, UBA6, DCDC2, KANK1, ASXL3, AGL, GNGT1, MAGI2, NAV2, DCLK1,
P2RX7, TRIM27, ABCC1, SEZ6L, DOCK4, GTF2H4, TMEM129, ZNF207, HERC5, ADGRB3, PDZRN4, GAK, SYT10, TNXB, MYO7B, GSTO2, HYKK, ANXA11, ARHGEF15, BAALC, RSU1, SUOX, SNRPF, BICD1, SMG1,
SEC16A, GRIK2, DCBLD2, STARD3, KIAA0825, TMEM132B, ATG10, IKZF4, HLA-DPA1, IRF2, TSHZ3, LOC643542, MYT1L, GNA14, MSH3, PTPN2, TNFSF15, WNT3, HCN1, CHRNA2, DPP10, GALNT14, NRDE2, CLOCK, SRGAP3,
ATP8B1, KIF24, TTC7B, BACH2, PML, FBXO25, GABBR2, MIR99AHG, ROBO2, WNK2, MAD1L1, SYN3, CNGB1, CAMTA1, PAX3, IGFLR1, COL16A1, ACOXL, OFCC1, SORCS1, GFM1, NRG3, ANKRD22, AGBL1, MACROD2,
PXYLP1, PADI2, MTMR3, ZNF503-AS1, EFCAB6, HNMT, SMG6, SLC24A2, CALN1, ATXN2L, HYDIN, VRK3, ITPR1, LIPF, MYO1D, FSTL5, ZMIZ1, FREM2, TTC41P, GABRB3, CPS1, ABCC3, STAMBPL1, DLG2, NDUFS4,
ITLN1, SYNPR, CNTN5, ERC2, CAMKK1, IL1RN, STYK1, APBB1IP, RPS6KA2, GSG1L, KDM4C, MTHFD1L, SLC12A8, UTRN, TAMM41, RANGAP1, RIMS1, YLPM1, TMOD1, SGCD, MEGF11, LSM4, MYNN, ADGB, ACAP1,
NRG1, ACTRT3, ICOSLG, UQCRB, PDZD2, ZNF322, RAD50, REEP1, CYFIP2, FRMD4A, TAPBPL, LOC285819, RCHY1, IL36B, ABCC8, TLN2, MMEL1, RAB4B, HNF1A, CLEC19A, MGC27382, MANBA, FLJ33534, MYO10, FOCAD,
NR2C1, NIPAL4, PARVA, QRSL1, PDE1A, FHIT, ST3GAL3, PYHIN1, GSTM3, USF1, RYR2, LOC644145, IL16, NANP, HK1, ARMC1, GLIS3, GRK5, MEIS2, PSMD3, SFTPD, PAK6, NKAIN2, C6orf58, LRP2,
MCM5, PARVB, ADCY9, NPAS3, CLIP3, PTPRR, PSORS1C1, ICOS, PPFIA2, OTUD3, NEGR1, TTC3, LY86-AS1, BTN2A1, MYO18B, ANO2, F13A1, VWF, SERINC5, CPNE5, DLGAP1, SLC66A3, TRPC7, DHX58, PRKCI,
EEF1G, PHACTR2, CIMIP5, PLEK, LPIN2, TSC1, UTP20, SYNE2, PGAP3, CBFA2T3, FMNL2, ZNF559, PLCXD2, ZFYVE19, AGGF1, ADRB2, CA10, ERBB4, TRPC3, MTNR1B, FIG4, ANTXR1, IL2RB, LOC100507377, PLXDC2,
WDR36, ALDH7A1, UNC13C, IQCB1, FER, CPEB4, YIPF7, GTF2H1, ACLY, NCAPD2, LMX1A, DISP2, SLC6A19, SPRYD7, MTUS2, SORBS2, LIN52, UQCC5, SLC39A10, MED24, LINC00486, NMT1, NID1, DAB1, SPTLC2,
CADPS, PPFIBP2, RAB31, IREB2, STN1, LOC100506403, AUTS2, PRPF6, LRP1B, GABRB1, KALRN, TAX1BP1, HS3ST4, ATPAF1, MSI2, MARCHF1, LAMA1, ESR1, SUSD4, PDE4D, CNTN4, ADCY2, SLC45A2, KHNYN, N4BP2,
TYW1, VASP, PTPRT, FBXW8, CCHCR1, ABCA1, PRH1-PRR4, NDUFAF2, LOC400794, EMC8, APBB2, UBE2QL1, HS3ST2, HECW1, SLC2A12, FTO, SLC25A16, POLR1A, PTPRZ1, SPG7, TSEN2, ABHD12, TMTC1, CNPY4, DOCK9,
LPCAT1, RNF43, CEP89, PKHD1L1, MTHFD1, PNPLA3, CPVL, SPTBN1, GAB1, SPPL2C, SESN1, SEC31A, RUNX2, ANXA6, PSAP, HLA-DMB, ASIC2, KLHL23, P4HA3, CPT1A, TBC1D1, PRKD1, IL13, MCM3AP, SUFU,
KANSL1, C21orf91-OT1, STYXL1, GSR, RNASET2, TMEM220, ERBB2, MB21D2, PPP3R1, GRIA4, ROBO1, FLCN, PM20D2, HSPBAP1, WDR35, EEF1AKMT3, CENATAC, CHRNA5, DENND1B, SLC22A5, DEPTOR, CENPQ, RPA2, ZNF117, PPP1R12B,
AKNAD1, EPHA5, NLRC5, NSF, ARHGAP26, CCDC149, DNAAF9, TTI2, SLC4A4, TCAP, ADTRP, RIPOR2, PDE7B, SLC7A7, KLHL5, SBF1, GABARAPL2, TESK2, NEDD4L, ABHD10, NWD2, NUMB, TNFRSF13B, EIF2AK1, ZNF148,
PLCE1, PRKAA2, SEMA3F, SH2D3A, MAP3K1, PRKG1, FOXO3, ANXA5, HLA-DPB1, SRP9, ANG, LRRC3C, CGGBP1, ALDH9A1, KIAA1217, FER1L4, RHOQ, TRERF1, ALDH1L2, ATRNL1, MYBPC1, TRA2A, CDKL1, FAM227B, SPATA13,
PSD3, PRSS3, LRP2BP, LOC284837, SURF4, BOC, ABCC4, TYMS, C4orf33, SEMA5A, TAP2, MTX3, SOCS5, C3orf49, CRIM1, KCNQ5, TUBGCP6, MCM7, FGF7, ZBTB25, KLB, MRPL14, PNMT, SAR1A, KCNG4,
NDUFAB1, ATG2B, PCNX2, EXOSC7, GIPC2, TEP1, SNX29, SGSM1, EEIG2, UEVLD, UBASH3A, HIVEP3, ATP11AUN, AGFG1, MTERF3, ATG3, NOS2, TSPAN10, NR1I2, SLFN5, PLA1A, FBLN5, C1QTNF3-AMACR, COL21A1, LEPR,
CDH17, WDR33, OSTF1, LOC100287329, CERKL, STARD13, NMNAT1, ALK, GJA1, FOXK1, MRPL52, FCRLB, SLC22A23, CDHR3, WDR41, FGD6, ERBB3, SYNE1, SMARCB1, SOCS6, LOC100507616, KCNQ1, FAS, GNA12, ADRA1B,
CD69, NUP210, LRRC23, CAPN2, LHFPL6, PIGN, ACO1, IGSF11, MED12L, DNAJC1, ZNF665, MKLN1, ZNF333, IGHMBP2, NFATC1, PGM2, KDELR3, CCSER1, ACE, HSF2BP, DOCK7, PTGS2, CEP72, DCPS, AHI1-DT,
SPATS2L, HMGXB3, TMF1, RNF14, IGSF3, CD53, EYA1, MYO16, SLC12A1, CRACR2A, SRP72, TSGA10, ZNF607, UFSP2, LOC100133286, NMT2, OSBPL3, EAF2, MAST3, WDR27, NFIA, BCL2L12, TMEM72-AS1, TBCK, CTIF,
ETV6, G2E3, ANKS3, ZNF385D, GRM5, VMP1, TMEM61, EPB41L2, SLC5A7, TSHR, ZNF804B, PRKCQ, GNA13, MAP3K5, CTSS, TMEM181, WDR25, PLAAT5, RIMS2, SNTG2, SYNPO2, SEMA7A, KAZN, MAVS, TLN1,
MCPH1, ZNF71, PTPRU, GNRHR, TBC1D10A, WWTR1, TMC3, EPS8L2, GNPTAB, RAB2A, BRIP1, SAMD4A, OCA2, MAP3K13, UNC79, COL22A1, XPR1, SEPTIN9, MICAL3, S100B, PTPRN2, CPSF2, AKAP12, ZMYND8, TSNARE1,
HLA-DQB1, CD82, APTX, GPR137B, CNDP2, SGPP2, DCAF4, ATF6, CHTOP, SEC61A2, ARMS2, AHRR, MAML2, GSDMC, OR52L1, SLC3A1, RETSAT, DOCK2, RFC4, ULK4, PLPP3, TC2N, BRWD1, CRCP, KIF18B,
ARHGAP8, PLPPR4, MEP1A, RASAL1, ADGRF5, RAD51, CIT, RBM6, LOC645177, BLK, ITGB5, PEAK1, ZNF772, LINC00466, TBCA, UBAP2L, YTHDC1, MYH2, TMEFF2, ABR, COBLL1, SHISA6, AGA, ITGA2, AOAH,
RCAN1, XAB2, TTC7A, VAV3, MICAL2, TMEM267, MEI1, DNAH12, TCP11L1, IPCEF1, ST8SIA2, ASB3, LOC100507662, SPAG16, ALDH3A2, RAPGEF2, TAF1B, KCNH1, TNIP1, ANKIB1, RAB39A, LTBP1, FOXRED1, PLAUR, MEAK7,
TTLL5, CPT1C, PPA1, ZNF501, ZNF10, PPCDC, NRXN3, MLF1, ATF7IP, TMEM131L, EHD4, SLC22A2, XYLT1, SLC25A29, KNSTRN, EPB41L4A, SULF1, YES1, DROSHA, PRRC2C, TTLL9, FRAS1, BCAR3, FBXO11, EFCAB14,
STOX2, PCNX1, RALB, IMMP2L, NMU, CHST14, VIRMA, PLCB4, NCOA7, LOC283299, RARRES1, SMARCA4, BARX2, TENM1, KIAA0930, TMTC4, NOP14, MIA2, SLC12A9, EGFLAM, ANGPT2, MTCL1, GRIN2A, HDAC9, SNF8,
LUC7L3, TRAF5, DAG1, LXN, FSTL4, C6orf52, RPA1, FYB2, RNF5, UST, MUTYH, LMO3, KDM4D, AOX2P, HLA-DRA, DDX18, HS1BP3, ZNF132, ELL, PPM1A, FILIP1, CEP68, EGFR, SLC17A5, SCHIP1,
CPNE9, TMEM71, CCT5, ZNF585B, SCNN1B, PAK5, PIK3IP1, TMEM132D, ZNF471, GPR156, DOP1B, MYLK, RIN3, FER1L6, MEAF6, TGFB1, DOCK10, EEPD1, CD3E, CPNE4, TCF12, PLAGL1, ATF2, LRFN2, ABI1,
MYH4, CACNA2D1, TTC27, MAPT-AS1, HTR1F, TNKS, ZNF146, SP140L, IGF1R, DYNC2H1, SLC2A13, PPP1R16B, LNPK, UNC5C, TAF3, TLE1, SHANK2, SPINT2, DGKB, USP47, USP48, FSIP1, PDE4B, GNE, ARSB,
CELSR1, B4GALT1, CAMTA2, ANXA4, POLR1E, NEXMIF, HIBCH, FRK, IRAK2, LRRC43, LRRC3B, CIITA, NLRP2, LMBR1, CHID1, VLDLR, CSMD2, ZNF423, ADORA1, STK32A, PRKN, RACK1, OBP2A, MBOAT1, C12orf60,
LOC100506023, COL5A3, CASC2, CACNB2, ELMO1, C19orf12, POLG, ABCB10, POLI, ACP6, ZP3, IL17RB, AKAIN1, CPM, TRPM3, ABCB7, LINC01194, SDC2, ABCA11P, RAC1, IL17RA, SYT6, USH2A, NR1D1, ALDH3B2,
RIOK1, PTGR1, SUGCT, ABLIM1, SIAH3, ZBTB16, CYYR1, RPTOR, DNHD1, DNAAF10, DHRS1, ABLIM2, SGMS1, STAT1, OR2C1, FAM194C, HPN, NDUFB7, CIBAR1-DT, VARS2, CD55, ENPP5, GSAP, RAB3C, KSR2,
PINX1, NME4, FANCA, MPP4, DNMT3B, GRHL2, OPCML, SMARCA5, PDS5A, PNOC, SEC16B, GCK, SWI5, VSTM2L, NIBAN1, TMCO4, BEND5, C8A, PRR5L, P2RY2, EFCAB11, SCNN1A, SLC8A1, MTMR6, FAH,
MCOLN2, GALNTL6, CCDC25, AARS2, TREML2, FAM221A, PPP2CA, GLB1L3, C2CD2, TASOR, GYS1, BEST1, CRX, SLCO1C1, GARRE1, MTUS1, SSC4D, TCP11L2, SPATC1, ITGB3, SUN1, BMERB1, SV2B, MYO5B, ATP9A,
GRM1, LOC100506985, GP5, KCNA2, AK8, MAGEB10, TBX15, SFXN4, L3MBTL3, SIRAL2, PAG1, APLP2, TSHZ2, ZNF668, NPC1L1, CHST8, TMBIM4, DIAPH3, CGN, CHD9, GSTA4, LOC441204, DPY19L1P1, HMOX2, GABRG3,
NELL1, AOX1, SEPHS1, MAP3K3, GALNT18, C1orf21, LBH, RAB10, CACUL1, CCSER2, MSRA, SLC6A18, HBEGF, TBC1D15, FAT4, KCND2, SGPL1, LAMC1, CDH11, CHEK2, FLNB, CATSPERD, ROPN1, DYNC1I1, ACTN4,
RBM26, POLR1D, SLC2A14, FHIP2A, KCNB1, ZFYVE1, NECAB2, MPPED2, SCEL, PKP1, RAB27A, TBC1D32, TMCC1, OSMR, FCRL1, STMN2, C6, SYNM, ERICH1, SLC25A21, CARM1, RNF181, AKAP19, PCDHA9, THBS4,
OR52B6, CD28, DRC5, EYA2, NGFR, AKR1C8, YPEL2, TIMCC, ESRRG, NLRP5, CFAP54, DAPP1, BAZ1A, TGM4, RASSF2, OR51B5, REPS1, ANK2, DUSP29, STK39, C19orf38, PHLPP1, C22orf31, NTRK3, NEBL,
CCDC140, CHRNG, ACACA, ATP10A, LOC285768, PPP2R3A, BRINP3, PPARGC1B, PCDHGC4, OTOGL, ZEB1, CRPPA, AKR1C3, GREM2, SLC12A6, HACL2, TG, DBH, TMEM161B, CAPN13, COL27A1, HLA-F-AS1, ZDHHC21, GPLD1, STON2,
SLCO1B1, IRF4, CDH2, BAHD1, SLC6A5, HERC2, STAT4, GPRIN3, PLGRKT, TMEM62, CTNNA2, CSMD3, DMRT3, HERC1, CDH10, PDSS1, INSC, PIP5K1B, GRAMD4, ST3GAL6, TMEM237, GPR180, DRD2, PALM2AKAP2, RBBP5,
TINAG, NRIP1, CHRM2, RCC2, UBR3, CCBE1, ABL1, SLC9A9, CDH18, JPH3, RNF220, SLIT2, CHD4, MGAT4C, AGAP1, PIGH, MTERF4, RBM18, PPP1R7, ETFRF1, KCNB2, KAT2B, SLC39A11, ANLN, ABCB11,
COL13A1, FNDC8, RBM26-AS1, FAM149A, BICC1, KCNQ4, TRAF3IP3, KCTD16, KLHL1, ZNF84, PAX8, JAZF1, FAT1, GRIN2B, YAF2, MAP3K9, RMP64, ZNF215, PDE10A, MDC1, FBN3, RGS20, NDUFS8, CRYBG1, FAM91A1,
MAP3K7CL, TBC1D22A, SPOCK1, EDIL3, CACNA1E, CUL4B, CHSY3, TANGO2, B4GALNT3, DNAH8, GNB1, TBCD, METTL15, SEMA6D, PGBD5, EIF3D, TXNRD2, BCR, LRRC28, THRB, UBE2D3, NCAM2, HPF1, TACR3, USP3,
PHYH, GYS2, SGK1, CEP350, RPRD2, SQSTM1, NIN, ATF5, E2F3, OR2L13, YWHAG, GLYATL3, NQO2, BIK, SUCLG2, SIPA1L2, PBX1, RABGAP1L, SMPD3, SLC35D4, RBM25, MS4A6E, SLC12A2, PLB1, DNAJA2,
COL6A3, EYS, CLSTN2, LSAMP, TNFSF11, TUT7, CDA, PRELID3A, DAGLB, SPINK8, ZNF3, LOC100506664, FGF19, FLJ16171, SBNO2, DSE, STXBP6, ANKAR, WWC1, OLFM1, WDFY2, ABAT, TIAM1, USP31, CACNA1C,
CHODL, SAMD12, RELL1, NFKBIZ, CLIP1, LOC728755, ITGA9, MYO1B, MTMR7, SPTBN4, CMBL, CASQ2, TENM4, WRNIP1, C2, KIF13B, ZNF160, SCARB1, SCAMP1, CNTNAP2, TP63, UBLCP1, MRPL36, SDCBP2, KCNMA1,
EXT1, DGKG, NALCN, CCDC85A, TDRKH, KIF6, CEP44, KYNU, TBC1D7, TRIM34, MYO5A, RNF212, PTPRO, TMEFF1, BIRC5, RCBTB1, CLMP, SDK1, C20orf181, DNAH5, MEIOB, SLC25A18, MOCOS, RGS6, NUDT21,
ACSS3, CAND2, ARID1B, LINGO2, FKBP1B, SIRPG, NTSR1, SLC35F3, CD101, POLE2, SLA, GNL2, COL6A5, MYLK-AS1, PTPN4, PI16, PTGIS, ARHGAP20, ZNF155, SHANK3, PSMA2, SPTA1, CNST, BMPR1B, RMDN3,
DUSP14, C1orf162, NDUFS2, DSCAM, TMEM65, RSPRY1, FGF14, USP49, GPC6, DNAAF2, IDH2, KIRREL3, DCC, L3HYPDH, MTSS1, CREB3L2, TCF4, NIPAL2, STARD9, PKP2, RBM47, INKA2, BFSP2, GUCY2C, CNTNAP4,
DMD, ADAMTS17, INTS4, PIGG, DIPK2B, CFAP61, LIMK2, KCTD8, IL17RD, STX18, CLMN, P2RX3, RORB, MGAT5, IQSEC3, GNAO1, SHROOM4, DAAM1, TRIM54, FBXO8, TM4SF4, HCN4, FUT8, ZNF304, BCL2,
ELAPOR2, RBFOX3, DNM1, RESF1, FAM135B, FBXO45, CAP2, CFAP46, TNFSF4, MARCHF2, SLC22A4, FHIP2B, PTCHD4, TRPM7, SYTL5, TTC28-AS1, CORIN, FBXL4, PCSK2, PINK1, ATP6V1G3, ZNF671, TENM2, PER1, ANKRD24,
NEK9, EIF4G3, LOC100630923, C2CD5, GRID1, CCPG1, SPTLC3, ZNF592, AMACR, KCNJ6, DCAF11, LARGE1, TRAPPC11, RBMS2, MACROH2A1, SCFD2, LOXHD1, FARS2, ART3, CEP128, BID, LIG3, SNHG28, MEF2C, CASP9,
SGSM2, DOK6, CACNA1A, CHCHD6, FAM81A, TSPOAP1, AKAP3, TRPC5, KIF17, LOC400682, ATP10B, NUTM1, CAPN10, KMO, IGSF21, ERO1B, HHAT, VAMP8, TXNDC8, SH3TC1, FRYL, SFXN1, MSX2, MYH11, DEXI,
SLCO1A2, PRMT8, UBE3C, DPH6, LYRM7, TMTC2, ERCC5, LOC285692, RASGEF1A, SOBP, FAM187B, ANO4, EMP2, TRIP11, ATAT1, ARHGAP24, RTN4RL1, TTC39B, ZG16B, ELAPOR1, HERC3, RGL1, PLEC, KCNG3, IRS1,
WASL, ERO1A, ASRGL1, AXIN1, LINC01551, DGKE, CASS4, TARBP1, DGKH, CARMIL1, RIMBP2, KCNMB4, XKR4, DGKD, SNPH, TMEM63C, FAM184A, RNF103-CHMP3, ELF4, ARHGEF10, TTC23, PHGR1, NOP9, DET1, ANKS1B,
DSCR8, CSF3R, ANKH, SARS2, PUS7L, MAEA, NXPH2, DLC1, LPAR1, DCUN1D5, MAN1A1, NDC80, EDARADD, STX7, ME2, LOC100132735, SLC4A11, DPYSL3, ACTR8, FLYWCH1, TMEM232, ADCY10, PKIB, IFT43, ZFAND6,
NDST4, LOC349160, TASOR2, NCKAP5, LRBA, GPA33, TACC2, NXPH1, ADGRL3, PLEKHG4B, FAM120A2P, CCND3, KDM4B, LOC100132891, DOCK8, DEAF1, LOC100506474, SRD5A2, PPP3CA, SCN5A, MAIP1, DYNLT3, SRC, PKNOX2, BDKRB2,
GULP1, PGCKA1, LOC388210, ITSN1, SMYD3, MINDY1, PRRC2B, UGT1A10, SYT1, GDI2, ADAM22, DNAAF4, PVT1, KIAA1549L, LEF1, NXN, CDK14, PAXIP1, LINC02901, TMPRSS15, PAX7, TMEM178A, DAPK1, SYAP1, C12orf42,
MGME1, CPNE3, HIVEP2, LOC440292, LRRK2, VPS26C, ST3GAL1, CTDSPL, FGD4, LOC100507353, PDPR, ILKAP, CYP39A1, SESTD1, LRRC47, MSRB3, DPYS, BATF3, DNAI2, LINC03147, SUMF1, LOC100287651, UBR7, MCMBP, SMC5,
CLRN1-AS1, ENTREP2, ATPSCKMT, ZMAT4, LSM14A, GCKR, TFF3, MPP7, SCLT1, MAS1, ALDH3B1, GLDC, NFATC2, CLNK, KCNQ3, PBLD, CDH12, PRKD3, BACE2, MEP1B, FBXO16, CLASP1, ELAVL2, CD44, ADGRA1,
PASD1, OSER1, CCDC174, CDHR4, KNDC1, PRRC2A, PPP1R10, DPY19L1, XRCC4, TAFA4, XPO7, SDK2, ZNF106, AK5, LOC100507205, KCNH8, APRT, CDK18, STYXL2, IL10, MYO1F, UBE2N, BCAS4, RNF144A, THSD7A,
ARHGAP42, MCTP2, HECW2, GRM7, PAX9, FLVCR1, SLC8A3, PECAM1, PPFIA1, ASIC3, VWA8, DCUN1D1, FBXL7, VTI1A, SLIT3, SP140, FGF2, STRBP, MIR100HG, RPN2, MIB1, VAPB, HMCN1, ABCC10, WHR1,
HIGD1C, SLC16A2, RRM1, BFSP1, PELP1, PTDSS1, PRKCB, MDGA2, RAD51B, FAM47E, PLEKHM3, KLF5, CERS3, ENAH, RSPO2, DNAH17, CPLX4, MFHAS1, MEMO1, KCNG2, POU6F2, GGNBP2, NOX4, SLC2A1, ABCA13,
ABCC13, MYO3B, HAVCR2, NELL2, ITIH2, MTURN, SPC24, GLIS1, PARL, MAMDC2, LOC100506393, OSBPL6, ARHGEF3, TOR1AIP1, ADD1, RAMP1, IMPA1, LOC284395, HMGCLL1, TJP2, ZNF536, IFT57, CFL1P1, BTBD16, CDC16,
WNT16, UVSSA, OSBP2, CFAP95, CACNG3, IQGAP1, NOM1, SDC4, DTNB, NBEA, NCOA4, KLHDC1, GATB, TMEM140, RAB14, DACT1, NTRK2, DMP1, TARS2, DYRK1A, PLEKHA7, PYY, GAS2, CACNG2, ZFP30,
ESRRB, DACH1, PEX16, PRR16, ZNF679, CSNK1E, NEMP2, MAN1A2, ATG4C, TESPA1, ERCC6L2-AS1, NUP188, EML6, SKAP1, LINC00254, CPA6, TADA2A, ARL15, THEMIS, ZNF571, CDH4, C2orf69, SFMBT1, P3H3, RBM27,
GALNT17, KCNN1, GFOD3P, TIMP3, IL1RAPL1, PRPSAP2, TLL1, NOS1, SFMBT2, NRK, LOC400927, KDM7A, RASGRF2, HNF1B, NFKB1, ZNF664-RFLNA, ITGB1BP1, COQ10B, GALNT10, ADAMTSL1, PTPN22, GRM8, BRMS1L, TTC17, HMBOX1,
ZNF616, HS6ST3, GFM2, CHN2, FBXW12, SEMA3E, CYP1B1-AS1, GSTZ1, TEX11, CUX1, PIK3C2G, FRMD6, HFE, PCBP3, AHSA1, LOC100506476, PFN4, HMGN3, NR5A2, CACNA2D3, MEIS1, CMTM1, MR1, TMEM132E-DT, RASSF8,
ADGRD2, WDR59, RUFY4, WNT5B, IL12A, BAG3, CSTPP1, ZNF154, GMPS, ACSBG1, PLEKHG3, PPP1CB, AP2B1, CLUH, SKAP2, RHOU, FYB1, DPYSL5, MEGF10, DCHS2, AFTPH, CHD1L, TRAM2, MADD, COL23A1,
GPC5, ST6GALNAC3, NCAPG, ZNF57, ITGB3BP, EIF2AK2, PALLD, LOC100128714, ANTXRL, OSBP, FBXO17, PLEKHH1, DLEU2, KIAA0586, ENPP2, TOR3A, ADPRM, PRUNE1, PHF21B, BDNF-AS, FKBP15, TRIM44, LIMCH1, SEPTIN2, AGBL4,
ZNF862, USP46, TRPV3, EBF1, TMEM150B, PALD1, ATXN1, RALYL, NDRG4, BCRP2, RNF24, GATA4, EDNRB, BMAL1, UTP18, C1orf52, OMA1, ZNF429, FFAR4, SPAST, ERC1, SGCG, VPS39, LRGUK, RNF10,
STIMATE-MUSTN1, ASB4, CDC34, CRYAB, COL4A3, NUP50, GRID2, YBX1, SNAP23, CAMK1D, FURIN, GLI3, RNMT, NCOA1, CUBN, DMXL2, BNIPL, PAPSS2, LOC100506368, OXTR, CDCA7, RHPN2, CHAT, RDH10, ATP8A2,
KLF12, ARHGAP40, CRYBG2, ZNF75A, RAP1GAP, MRAS, CUL5, NARS2, KREMEN1, GLCCI1, IGFBPL1, ZNF221, HOXB3, INPP1, LCORL, STUM, ACTA2, PSMG2, LYPD5, SLC6A3, RBM43, ATM, COG5, TNNI3K, PAN3,
CFAP74, TMC2, TEX14, FOXC2, HAUS2, TTLL2, SLC25A48, CSRNP2, SEMA3A, LOC100130987, LSS, KLHDC8B, NAALADL2, AGR2, LOC100506498, FARP2, NFAT5, TGFBR2, ATP2B4, MOV10L1, CEBPZ, ST8SIA6, MACROH2A2, KLHL2, SPATA6L,
BBS12, ZNF767P, LRRC69, ABCF2, GRAMD1B, PPP1R36, LARGE2, RIPK1, UBE2E1, OARD1, RMST, PRR11, FAM20B, CRHBP, IL27RA, TNFRSF11A, SLAIN1, SRPK2, RIN2, AK3, FBXL17, MGRN1, FLT1, PAX5, GLDN,
NADK, IQGAP2, ARRDC4, CBLB, CEP63, STC1, SLC17A7, IER3, SZRD1, ODF1, SHLD1, CADPS2, TANC1, RNF41, LILRB3, FREM3, KLF3, ADAMTS12, COL24A1, SLF1, DCDC2C, MAPK8IP1, LOC286238, NR4A1, FANCM,
ATE1, AUH, ZBTB40, SNAP91
